Organism: Homo sapiens
Source: miEAA, GO Annotations indirect mature

microRNAs (257):
hsa-miR-193b-3p, hsa-miR-6832-5p, hsa-miR-5088-3p, hsa-miR-892b, hsa-miR-640, hsa-miR-548ae-5p, hsa-miR-1224-3p, hsa-miR-125a-3p, hsa-miR-4782-3p, hsa-miR-6808-5p, hsa-miR-6514-3p, hsa-miR-520g-3p, hsa-miR-767-5p, hsa-miR-548ar-3p, hsa-miR-101-5p, hsa-miR-1285-3p, hsa-miR-4524a-3p, hsa-miR-373-5p, hsa-miR-548ap-5p, hsa-miR-377-5p, hsa-miR-4660, hsa-miR-4709-3p, hsa-miR-5581-5p, hsa-miR-4695-5p, hsa-miR-216a-5p,
hsa-miR-548a-3p, hsa-miR-548ad-5p, hsa-miR-744-5p, hsa-miR-589-3p, hsa-miR-125b-5p, hsa-miR-548ab, hsa-miR-650, hsa-miR-31-5p, hsa-miR-6085, hsa-miR-4793-3p, hsa-miR-5688, hsa-miR-510-5p, hsa-miR-148b-3p, hsa-miR-4755-5p, hsa-miR-548ay-5p, hsa-miR-1250-3p, hsa-miR-5047, hsa-miR-4649-3p, hsa-let-7b-5p, hsa-miR-454-3p, hsa-miR-214-5p, hsa-miR-764, hsa-miR-130a-3p, hsa-miR-548az-3p, hsa-miR-3666,
hsa-miR-1228-3p, hsa-miR-588, hsa-miR-940, hsa-miR-612, hsa-miR-4644, hsa-miR-4668-3p, hsa-miR-216b-5p, hsa-miR-3664-3p, hsa-miR-4780, hsa-miR-4446-5p, hsa-miR-5694, hsa-miR-6848-3p, hsa-miR-6764-5p, hsa-miR-548ar-5p, hsa-miR-548a-5p, hsa-miR-487b-5p, hsa-miR-3163, hsa-miR-197-3p, hsa-miR-192-5p, hsa-miR-6729-3p, hsa-miR-5585-3p, hsa-miR-4295, hsa-miR-559, hsa-miR-6790-3p, hsa-miR-4524b-3p,
hsa-miR-6823-5p, hsa-miR-6508-3p, hsa-miR-6766-3p, hsa-miR-155-5p, hsa-miR-6862-5p, hsa-miR-3945, hsa-miR-3663-5p, hsa-miR-548at-5p, hsa-miR-548c-5p, hsa-miR-564, hsa-miR-676-3p, hsa-miR-548am-5p, hsa-miR-3612, hsa-miR-6893-5p, hsa-miR-6777-3p, hsa-miR-616-5p, hsa-miR-4699-5p, hsa-miR-5690, hsa-miR-4640-5p, hsa-miR-4671-3p, hsa-miR-3187-5p, hsa-miR-6499-3p, hsa-miR-5692a, hsa-miR-4435, hsa-miR-301b-3p,
hsa-miR-3187-3p, hsa-miR-483-5p, hsa-miR-323a-3p, hsa-miR-5589-3p, hsa-miR-7977, hsa-miR-4278, hsa-miR-6743-5p, hsa-miR-6849-3p, hsa-miR-548aq-5p, hsa-miR-4473, hsa-miR-342-3p, hsa-miR-5000-5p, hsa-miR-548j-5p, hsa-miR-6738-3p, hsa-miR-6811-3p, hsa-miR-3919, hsa-miR-1827, hsa-miR-6789-5p, hsa-miR-5189-5p, hsa-miR-335-5p, hsa-miR-4688, hsa-miR-411-5p, hsa-miR-1910-3p, hsa-miR-526b-5p, hsa-miR-6813-5p,
hsa-miR-548av-5p, hsa-miR-548s, hsa-miR-548f-3p, hsa-miR-5197-3p, hsa-miR-4685-3p, hsa-miR-3614-3p, hsa-miR-186-5p, hsa-miR-6086, hsa-miR-2909, hsa-miR-125a-5p, hsa-miR-891a-3p, hsa-miR-4297, hsa-miR-8062, hsa-miR-548b-5p, hsa-miR-183-5p, hsa-miR-6083, hsa-miR-150-5p, hsa-miR-548d-5p, hsa-miR-487a-5p, hsa-miR-6509-3p, hsa-miR-7160-5p, hsa-miR-4287, hsa-miR-4495, hsa-miR-7107-5p, hsa-miR-4284,
hsa-miR-130b-3p, hsa-miR-215-5p, hsa-miR-8054, hsa-miR-24-3p, hsa-miR-219a-5p, hsa-miR-3074-3p, hsa-miR-6734-3p, hsa-miR-3922-3p, hsa-miR-548as-5p, hsa-miR-4704-3p, hsa-miR-374b-3p, hsa-miR-7113-5p, hsa-miR-3909, hsa-miR-211-5p, hsa-miR-6500-3p, hsa-miR-6511a-5p, hsa-miR-222-3p, hsa-miR-1303, hsa-miR-6843-3p, hsa-miR-455-3p, hsa-miR-4701-5p, hsa-miR-6778-3p, hsa-miR-548h-5p, hsa-miR-6840-3p, hsa-miR-6749-3p,
hsa-miR-4722-5p, hsa-miR-378a-5p, hsa-miR-6860, hsa-miR-4676-3p, hsa-miR-1-3p, hsa-miR-2115-3p, hsa-miR-1179, hsa-miR-1248, hsa-miR-29a-3p, hsa-miR-3176, hsa-miR-548bb-5p, hsa-miR-371a-5p, hsa-miR-544a, hsa-miR-4436b-5p, hsa-miR-1301-3p, hsa-miR-6832-3p, hsa-miR-2355-3p, hsa-miR-3614-5p, hsa-miR-548y, hsa-miR-3667-3p, hsa-miR-944, hsa-miR-665, hsa-miR-34b-3p, hsa-miR-485-5p, hsa-miR-204-5p,
hsa-miR-3929, hsa-miR-138-5p, hsa-miR-153-5p, hsa-miR-548o-5p, hsa-miR-658, hsa-miR-548au-5p, hsa-miR-3944-5p, hsa-miR-25-5p, hsa-miR-3123, hsa-miR-874-5p, hsa-miR-6131, hsa-miR-4635, hsa-miR-548ak, hsa-miR-4253, hsa-miR-6780b-3p, hsa-miR-6516-5p, hsa-miR-4330, hsa-miR-623, hsa-miR-548i, hsa-miR-512-5p, hsa-miR-520h, hsa-miR-194-3p, hsa-miR-548e-3p, hsa-miR-548w, hsa-miR-892c-3p,
hsa-miR-6821-3p, hsa-miR-676-5p, hsa-miR-4768-3p, hsa-miR-3934-5p, hsa-miR-452-5p, hsa-miR-6884-5p, hsa-miR-371b-5p, hsa-miR-3973, hsa-miR-219b-3p, hsa-miR-548l, hsa-miR-193b-5p, hsa-miR-489-3p, hsa-miR-193a-3p, hsa-miR-3130-3p, hsa-miR-302f, hsa-miR-4455, hsa-miR-6852-3p, hsa-miR-495-3p, hsa-miR-3190-5p, hsa-miR-4478, hsa-miR-1247-3p, hsa-miR-4726-5p, hsa-miR-6824-5p, hsa-miR-372-5p, hsa-miR-5006-3p,
hsa-miR-4433a-3p, hsa-miR-548k, hsa-miR-578, hsa-miR-382-3p, hsa-miR-301a-3p, hsa-miR-1234-3p, hsa-miR-1915-3p

microRNA set: lipase activity (GO:0016298)
